Compounds and their targets, DGIdb
Organism: Homo sapiens
Each line gives the genes, then the name.

GLS (TTD) -> PMID30273516-Compound-39
GLS (inhibitor; ChEMBL, GuideToPharmacology, TTD); KEAP1 (JAX-CKB); VHL (JAX-CKB) -> TELAGLENASTAT
GLS (inhibitor; GuideToPharmacology) -> IPN60090
GLUL (TTD) -> NGP 555
GLUL (TTD) -> E-2212
GLUL (TTD) -> PF-06648671
GLUL (TTD) -> SPI-014
GLUL (TTD); PSEN1 (TdgClinicalTrial) -> E2012
GM2A (TTD) -> BIW-8962
GMNN (DTC) -> N-(4-HYDROXYPHENYL)RHODANINE
GMNN (DTC) -> BROMHEXINE HYDROCHLORIDE
GMNN (DTC) -> GNF-PF-4291
GMNN (DTC) -> NIFURALDEZONE
GMNN (DTC) -> DIMETHYL SUCCINATE
GMNN (DTC) -> ETHYL NITRITE [SPIRIT]
GMNN (DTC) -> TCMDC-125254
GMNN (DTC) -> TCMDC-125733
GMNN (DTC) -> GNF-PF-98
GMNN (DTC) -> TCMDC-125779
GMNN (DTC) -> TCMDC-124552
GMNN (DTC) -> METHYL DEOXYCHOLATE
GMNN (DTC) -> CHRYSEN-6-YLAMINE
GMNN (DTC) -> 4,4'-BIPYRIDINE
GMNN (DTC) -> GNF-PF-2503
GMNN (DTC) -> LENPERONE
GMNN (DTC) -> GNF-PF-4998
GMNN (DTC) -> NORARMEPAVINE
GMNN (DTC) -> TCMDC-124315
GMNN (DTC) -> CUMINGIANOSIDE A
GMNN (DTC) -> ACETOMENAPHTHONE
GMNN (DTC) -> TCMDC-124009
GMNN (DTC) -> WOGONIN
GMNN (DTC) -> LIDAMIDINE HYDROCHLORIDE
GMNN (DTC) -> DNDI1417383
GMNN (DTC) -> DNDI1417973
GMNN (DTC) -> TCMDC-123947
GMNN (DTC) -> TCMDC-124280
GMNN (DTC) -> DNDI1417649
GMNN (DTC) -> FOMOCAINE
GMNN (DTC) -> PIRIQUALONE
